positive regulation of sprouting of injured axon
Homo sapiens, Gene Ontology annotations

Any process that activates, maintains or increases the rate of sprouting of an injured axon.

Identifier: GO:0048687
Synonyms: up regulation of sprouting of injured axon; up-regulation of sprouting of injured axon; upregulation of sprouting of injured axon
Parent terms: is a positive regulation of cell growth; is a positive regulation of developmental growth; is a positive regulation of axon regeneration; is a regulation of sprouting of injured axon
Regulates: positively regulates sprouting of injured axon
Aspect: biological process
Evidence codes: IEA electronic annotation

Genes annotated directly (1):
- PUM2 (pumilio RNA binding family member 2): involved in, IEA
